Organism: Homo sapiens
Source: GenCC gene-disease validity submissions

Genes (1):
- DHCR24 (24-dehydrocholesterol reductase): definitive (autosomal recessive, ClinGen) PMID:11519011 PMID:21559050; strong (autosomal recessive, Genomics England PanelApp); strong (autosomal recessive, Labcorp Genetics (formerly Invitae)) PMID:11519011 PMID:15577914; supportive (autosomal recessive, Orphanet) PMID:21671375; 2 more

Disease: desmosterolosis
Identifier: MONDO:0011217
